iModulon: WhiB6 iModulon
Species: Mycobacterium tuberculosis H37Rv
Database: iModulonDB, dataset modulome
Regulator: whiB6
Function: Transcription factor that regulates ESX-1 system membrane transport proteins
Category: Redox
Overlap with the known regulon: precision 33%, recall 31%
Method: independent component analysis of an RNA expression compendium
Expression variance explained: 0.22%

Member genes:
- thrB (Rv1296): homoserine kinase [Amino acid transport and metabolism]
- Rv1986: amino acid transporter [Function unknown]
- Rv2422: hypothetical protein
- usfY (Rv3288c): hypothetical protein
- Rv3289c: transmembrane protein
- lat (Rv3290c): L-lysine-epsilon aminotransferase [Amino acid transport and metabolism]
- lrpA (Rv3291c): transcriptional regulator LrpA [Transcription]
- whiB6 (Rv3862c): transcriptional regulator WhiB6 [Function unknown]
- PE35 (Rv3872): PE family protein PE35 [Function unknown]
- PPE68 (Rv3873): PPE family protein PPE68 [Cell motility]
- esxB (Rv3874): ESAT-6-like protein EsxB [Function unknown]
- esxA (Rv3875): ESAT-6 protein EsxA [Function unknown]
- espI (Rv3876): ESX-1 secretion-associated protein EspI [Cell cycle control, cell division, chromosome partitioning]
- eccD1 (Rv3877): ESX-1 secretion system protein EccD1 [Function unknown]
- espJ (Rv3878): ESX-1 secretion-associated protein EspJ
- espK (Rv3879c): ESX-1 secretion-associated protein EspK [Cell wall/membrane/envelope biogenesis]
